Transcription factor: cuff (cutoff)
Species: Drosophila melanogaster
Database: TransmiR v3, ChIP-seq

Level 1: binding at a predicted promoter (1):
- dme-mir-10404
